Organism: Mus musculus (genes given as human orthologs)
Source: Harmonizome dataset MPO Gene-Phenotype Associations
Set type: phenotype
Association: gene-phenotype associations from phenotyping studies of knockout mice
Measurement: association by various assays depending on phenotype

Genes (220):
MAP1B, FEZF1, RB1, GCM1, MESP2, DLG5, FOXC1, ADGRG1, SOX2, HOXB13, FOXA2, CFL1, PTCH1, RTN4R, ID4, MET, NTRK2, MYD88, NDE1, PHGDH, PAX2, GPR37L1, DCC, CRPPA, SOX10,
MAPK8IP3, PRKAB1, NR4A3, L1CAM, UNC5D, NEUROG2, LEPR, SEMA3F, NES, ROBO2, P2RY2, MNX1, LLGL1, RET, ROBO3, NPY1R, PTPRF, JAG1, HSPG2, GNB1, CNR1, LHX5, SEMA7A, ENPP2, CCKAR,
CDK5R1, EFNA2, EPHB1, INSM1, KLF7, NEFM, DLL1, HOXB1, PEX11B, KIF2A, NTF4, FKBP8, TERT, NRP2, SYN3, LHX6, TDO2, TUBB3, GDF11, FEV, SMPD1, PITX2, ERBB2, MCPH1, EPHB2,
CELSR3, PAK4, ID2, MMP24, NR2F1, POLB, PROKR2, DMRTA2, GATA3, MBOAT7, PSEN1, VAX1, EFNB3, NOS1, CCDC88A, TP53, PRDM8, GPHN, TNIK, DLX5, EN1, LMX1A, CNTN1, LRRK2, NRG1,
NCAM1, PAFAH1B1, DCLK1, CHST14, BMPR1B, RORA, SKOR2, NGFR, KIDINS220, NEFH, FKRP, CHD7, EPHB3, FOXP2, NKX2-8, BASP1, SOX11, EPHA8, NRP1, PLXNA3, ADGRG6, GDPD5, HOXA2, FGF2, DAGLA,
ERBB3, GLI3, GAP43, RBL2, CNTF, PLXNA4, MUSK, TP53BP2, SMO, MYCBP2, NEIL3, GAS1, POU3F2, MAPT, DSCAM, SH2D3C, NR2E1, FEZF2, GPM6A, CRTAC1, OLIG3, SEMA3A, EBF2, FERD3L, RBL1,
ZBTB18, VAX2, CDKN1A, CACNG2, MEGF8, OR8A1, HES1, HSPA5, ASAH1, PLXNB2, FST, TTL, BDNF, SFRP2, UCHL5, SMARCA1, LAMC1, PRNP, TLR4, PTBP2, EFNB2, NR1D1, TAMALIN, ASCL1, MIB1,
FMR1, HPRT1, GSX2, NRN1, PHOX2B, FOXG1, KIF20B, GLI2, ATP2B2, NGEF, ARHGAP32, KIF7, REST, RTN4, PTF1A, GCM2, CHN2, ELAVL4, MBD1, EPHA4, PTPRS, LMX1B, BHLHE22, CHN1, NMNAT2,
IGF2BP1, VAMP7, TLR2, CDKN1B, MAP3K12, NPY2R, PAX6, PHOX2A, ITGB8, CDKN2C, TBX1, NFIA, NR5A1, ROBO1, NUMB, BAX, APAF1, KIF26A, FBXO45, ENAH

Set: abnormal neuron differentiation
abnormal growth or development of the cells of the nervous system that receive, conduct, and transmit impulses (Mammalian Phenotype Ontology, MP_0009937)
Link: http://www.informatics.jax.org/searches/Phat.cgi?id=MP:0009937
